Organism: Rattus norvegicus
Source: Gene Ontology annotations
Aspect: biological process
Evidence codes: IBA biological aspect of ancestor; IEA electronic annotation; ISO sequence orthology

Genes annotated directly (5):
- Cd22 (CD22 molecule): involved in, IBA; IEA; ISO
- Fcrl5 (Fc receptor-like 5): acts upstream of or within, ISO
- Lpxn (leupaxin): involved in, IEA; ISO
- Lyn (LYN proto-oncogene, Src family tyrosine kinase): involved in, IEA; ISO
- Plcl2 (phospholipase C-like 2): acts upstream of or within, ISO

Genes annotated directly: involved in, ISO (7):
Mir34a, Fcgr2b, Cd5, Gps2, Cd300a, Ptpn6, Cd72

GO term: negative regulation of B cell receptor signaling pathway
Any process that stops, prevents, or reduces the frequency, rate or extent of signaling pathways initiated by the cross-linking of an antigen receptor on a B cell.
Identifier: GO:0050859
Synonyms: down regulation of B cell receptor signaling pathway; down-regulation of B cell receptor signaling pathway; downregulation of B cell receptor signaling pathway; negative regulation of B cell receptor signalling pathway; negative regulation of B lymphocyte receptor signaling pathway; negative regulation of B lymphocyte receptor signalling pathway
Parent terms: is a regulation of B cell receptor signaling pathway; is a negative regulation of antigen receptor-mediated signaling pathway
Regulates: negatively regulates B cell receptor signaling pathway
